PMC3656449 F6
Homo sapiens, Enrichr library PFOCR Pathways 2023

Study: PMC3656449
Set type: genes read from a pathway figure of a published paper
Resource: https://pfocr.wikipathways.org/

Genes (9):
- OAS1 (2'-5'-oligoadenylate synthetase 1)
- APOBEC3A (apolipoprotein B mRNA editing enzyme catalytic subunit 3A)
- OAS2 (2'-5'-oligoadenylate synthetase 2)
- IFI44 (interferon induced protein 44)
- STAT1 (signal transducer and activator of transcription 1)
- IRF3 (interferon regulatory factor 3)
- IRF7 (interferon regulatory factor 7)
- OAS1G
- OAS1A
